# HOXB4 (homeobox B4)

Organism: Homo sapiens
Source: ChEA3 tissue library, breast
Content: genes co-expressed with the factor in samples of this tissue

Co-expressed genes (300):
HOXB6, HOXB3, HOXB5, FOXG1, HOXB8, SPON2, HOXC6, FOXE1, HTR1B, PURG, FMOD, THY1, MFAP2, ZIC5, HOXC8, TLE4, LOXL2, P3H3, GOLM1, NFATC4, PRRX2, CD70, ASXL1, MAP3K12, CAND2,
ANPEP, EFEMP2, KIF7, TPM2, AC009336.19, LRCH2, SOWAHD, C20orf141, RSPO2, CNTNAP1, FAM219A, HOXB7, FGF2, BDKRB1, C8orf88, MUM1, KIRREL1, RP11-611L7.2, RBBP4, TBX18, CTSL, CNRIP1, DLG4, KB-1433G4.1, SMIM10,
ISL2, DIRAS1, CRYBA1, IGFN1, RP11-513O17.1, NPR2, SIX1, ALPK2, RGS3, GLT8D1, TBX3, RPL39P40, SHC1, PALD1, INA, SALL1, DCLK2, PLOD1, DLL3, GRIN2A, CTSB, SELENON, NLGN2, FKBP10, SRSF4,
IGF2BP1, PAQR9, UCHL1, EVA1B, VASH1, PRUNE2, NRSN2, ST8SIA2, GRIN2D, BNC2, GAS1, UAP1, TWIST1, SDF4, SIM1, RFX8, SRPX2, CLEC11A, ADAMTS2, MAP1LC3A, PSIP1, LOX, GGT7, POFUT2, MIA3,
GRHPR, CDKN2C, APLN, GFOD3P, RP11-263F14.3, PGGHG, OTX1, RCN3, FSTL1, RP11-434D2.9, DZIP1, TSPAN4, PIP4K2B, CYS1, TIMP2, KDELR3, COL6A1, RPL21P41, DPYSL2, CCDC17, THBS3, CCN3, CEACAM5, NXPH2, HOXB9,
DFFA, MAB21L4, HOXC4, ICAM5, ARHGEF25, TBX5, ACVRL1, IFITM5, TNFRSF14, ARHGAP17, DMPK, VAT1, GPAT4, RP11-460N20.7, MYBL1, PDE7B, TXLNA, ANXA5, COL5A1, DNAJB4, P4HA3, KAT2A, ABL1, COL6A2, ZBED1,
RP11-578O24.2, GIPC3, FBLN2, NUCB1, EYA4, HOXC12, SSBP4, MEF2D, SUGP2, PLEKHM2, ZEB1, COLGALT1, PLBD1, SORBS3, COL5A2, PRRT2, SCARF2, APBB1, ID3, SARM1, RP11-132M7.2, HOXD13, MAP3K14, GFPT2, SSR2,
PLAGL1, MOXD1, P3H1, FBXL7, MYO18A, ZNF326, MYL9, HOXD11, GPR162, PLPPR3, POU4F1, SMARCD3, AC115115.4, UNC5CL, ADGRL2, ENOX1, RTEL1-TNFRSF6B, SLC44A4, RP11-372E1.7, LAMC1, CCDC92B, PCOLCE, AAAS, INPP5E, NUMBL,
IL1R1, HEXB, HAND2, SELENOM, AP2A2, ZCCHC3, HLX, DACH1, FOXB2, TOX3, BRAT1, CD99L2, RP11-79D8.2, RPSAP44, CCAR2, MMP2, ZIC2, MTCO1P55, APLP1, MLLT6, RP11-958N24.2, FAM131B, RASL10B, HK2P1, DENND5A,
CCDC181, CCDC184, TTLL3, TRO, UNC5B, ZNF449, JCAD, RTL1, CCDC61, CRYGD, EEF1DP5, MT1M, SMARCA1, SPRY4, HNRNPCP7, NEK9, SULT4A1, PLAC9, RRBP1, IKBKB, SLC10A4, USF2, TBKBP1, RP11-178D12.2, STMN3,
MAPK7, ZNF503, CAVIN1, TXNDC15, CPNE7, KLHL3, SYNGAP1, ZSWIM9, CREB3L1, RP11-973N13.2, SLCO3A1, SOX30, SIX5, C1QL4, ARL10, COL15A1, LZTS2, OR2M7, GAPDHP34, B3GNT9, PLD3, CD320, ZNF883, RASGRF2, ADAM12,
GNPDA1, RP11-30P21.2, TPCN1, RBM26, AMELY, CAMTA2, SLC39A14, PCED1A, DUSP26, BPIFB2, OR7G3, FOXF1, C11orf42, HDAC7, LRRC41, NISCH, RP11-632K21.3, CTD-3162L10.5, CFAP65, NAB2, RP11-548K12.13, PNMA8A, RBM17P3, TSKS, AKAP3
